mitochondrial DNA depletion syndrome 18
Saccharomyces cerevisiae S288C, Alliance of Genome Resources disease annotations

A mitochondrial DNA depletion syndrome characterized by early onset progressive weakness, atrophy of the distal limb muscles, and multiple mitochondrial oxidative phosphorylation deficiencies that has material basis in homozygous mutation in the SLC25A21 gene on chromosome 14q11.3.

Identifier: DOID:0070449
Synonyms: MTDPS18; SLC25A21-RELATED CONDITION
Parent terms: is a autosomal recessive disease; is a mitochondrial DNA depletion syndrome
Evidence codes: IEA electronic annotation

Associated genes (2):
- ODC1 (mitochondrial 2-oxodicarboxylate carrier): implicated via orthology, IEA based on SLC25A21 (Hsa)
- ODC2 (mitochondrial 2-oxodicarboxylate carrier): implicated via orthology, IEA based on SLC25A21 (Hsa)
